GO term: L-leucine import across plasma membrane
Species: Xenopus tropicalis
Database: Gene Ontology annotations
Description: The directed movement of L-leucine from outside of a cell, across the plasma membrane and into the cytosol.
Identifier: GO:1903801
Synonyms: L-leucine import into cell; leucine uptake
Parent terms: is a L-leucine transport; is a amino acid import across plasma membrane; is a L-alpha-amino acid transmembrane transport
Aspect: biological process
Evidence codes: IBA biological aspect of ancestor

Genes annotated directly (1):
- slc3a2 (solute carrier family 3 (amino acid transporter heavy chain), member 2): involved in, IBA
